Organism: Rattus norvegicus
Source: miEAA, GO Annotations indirect mature

microRNAs (2):
- rno-miR-190a-5p
- rno-miR-27b-3p

microRNA set: monocyte chemotaxis (GO:0002548)
